# liver

Organism: Mus musculus
Source: TISSUES (Jensen lab), knowledge channel; confidence from 1 to 5
Aspect: BrendaTissueOBO

1: A large very vascular glandular organ of vertebrates that secretes bile and causes important changes in many of the substances contained in the blood (as by converting sugars into glycogen which it stores up until required and by forming urea). 2: Any of various large compound glands associated with the digestive tract of invertebrate animals and probably concerned with the secretion of digestive enzymes.

Genes annotated directly: confidence 4, UniProtKB-RC (3224):
1600014C10Rik, 1700102P08Rik, 2310022B05Rik, 2410004B18Rik, 3110040N11Rik, 4833439L19Rik, A1cf, A430005L14Rik, Aadac, Aadat, Aagab, Aak1, Aar2, Aass, Aatf, Abat, Abca1, Abca3, Abca6, Abca8a, Abca8b, Abcb11, Abcb4, Abcb7, Abcb8,
Abcc1, Abcc2, Abcc3, Abcc6, Abcd2, Abcd3, Abcf1, Abcg2, Abcg5, Abhd11, Abhd15, Abhd2, Abhd3, Abhd6, Abi3, Abitram, Ablim1, Ablim3, Abraxas2, Abtb2, Acaa1a, Acaa1b, Acaa2, Acaca, Acacb,
Acad10, Acad11, Acad8, Acad9, Acadl, Acadm, Acads, Acadsb, Acadvl, Acap2, Acat1, Acbd5, Acd, Acin1, Acmsd, Acnat1, Acnat2, Aco2, Acot1, Acot12, Acot13, Acot2, Acot4, Acot8, Acox1,
Acox2, Acox3, Acp2, Acp5, Acsf2, Acsf3, Acsl1, Acsl5, Acsm1, Acsm2, Acsm3, Acsm5, Acss2, Acss3, Acvrl1, Acy1, Ada, Adat1, Adat2, Adck1, Adcy9, Add1, Add2, Add3, Adgre1,
Adgrl2, Adh1, Adh4, Adh5, Adhfe1, Adnp, Adss1, Aebp2, Afap1, Afap1l2, Afdn, Afg2a, Afg3l1, Afg3l2, Afm, Afmid, Aftph, Agfg1, Agfg2, Agmat, Agmo, Agpat2, Agps, Agt, Agtrap,
Agxt, Agxt2, Ahctf1, Ahcyl1, Ahsa2, Ahsg, AI597479, Aif1, Aifm1, Aimp1, Aimp2, Aip, Ak2, Ak3, Ak4, Ak6, Akap1, Akap13, Akap17b, Akirin2, Akr1a1, Akr1c13, Akr1c6, Akr1d1, Akr7a5,
Akt1, Akt1s1, Alad, Alas1, Alas2, Alb, Alcam, Aldh1a7, Aldh1b1, Aldh1l1, Aldh2, Aldh4a1, Aldh5a1, Aldh6a1, Aldh7a1, Aldh8a1, Aldh9a1, Aldob, Aldoc, Alg13, Alg5, Alkbh5, Alkbh7, Als2, Amacr,
Amdhd1, Amdhd2, Amot, Ampd2, Amt, Amy1, Amy2a2, Amy2a3, Amy2a4, Amy2a5, Angptl3, Angptl4, Ank1, Ank3, Ankrd11, Ankrd17, Ankrd26, Ankrd27, Anks1, Anks4b, Anp32b, Aox1, Aox3, Ap1m1, Ap2a1,
Ap3b1, Ap3d1, Ap3s2, Apbb2, Apc, Apcs, Apeh, Aph1a, Apoa2, Apoa5, Apoc3, Apoc4, Apom, Appl1, Aptx, Aqp1, Aqp11, Aqp9, Araf, Arfgap1, Arfgap2, Arfgef2, Arg1, Arhgap12, Arhgap18,
Arhgap21, Arhgap24, Arhgap27, Arhgap29, Arhgap31, Arhgap32, Arhgap35, Arhgap42, Arhgap45, Arhgap6, Arhgdia, Arhgef10l, Arhgef12, Arhgef15, Arhgef16, Arhgef2, Arhgef6, Arhgef7, Arid1a, Arih2, Arl14ep, Arl5a, Arl8a, Arl8b, Arln,
Armc6, Armc8, Armcx3, Arpc1a, Arpc5l, Arsb, Arvcf, Asah2, Asap1, Asap2, Asb8, Ascc2, Ascl1, Ascl2, Asgr1, Asgr2, Ash1l, Ash2l, Asl, Aspa, Aspdh, Aspg, Aspscr1, Asrgl1, Ass1,
Asxl1, Asxl2, Atad1, Atad3a, Atf2, Atf7ip, Atg16l1, Atg2a, Atg2b, Atl1, Atl2, Atp11c, Atp1a3, Atp2a2, Atp2b1, Atp5f1a, Atp5f1b, Atp5f1c, Atp5f1d, Atp5f1e, Atp5me, Atp5mf, Atp5mg, Atp5mk, Atp5pb,
Atp5pd, Atp5pf, Atp5po, Atp6v0a1, Atp6v0a2, Atp6v0c, Atp7b, Atp8a1, Atp8b1, Atp9b, Atpaf2, Atrx, Atxn2, Atxn2l, Atxn3, AU022252, Auh, Aven, Avpr1a, Axin1, Azgp1, Azi2, B2m, B4galnt1, B4gat1,
Baat, Babam1, Bacc1, Bach2, Bad, Bag3, Bag6, Baiap2, Baiap2l1, Bak1, Bap1, Baz1b, Baz2a, Bbox1, BC005624, BC017158, Bcas3, Bccip, Bche, Bckdha, Bckdhb, Bckdk, Bcl10, Bcl2l13, Bcl7b,
Bcl7c, Bcl9l, Bclaf1, Bco2, Bcor, Bcr, Bdh1, Bhmt, Bhmt1b, Bhmt2, Bid, Bin1, Bin2, Birc6, Bloc1s1, Bloc1s2, Bloc1s5, Bltp3b, Bmp2k, Bnip1, Bnip2, Bnip3, Bnip3l, Bod1l, Bola2,
Bola3, Bop1, Borcs5, Borcs6, Borcs7, Bphl, Bpnt1, Bpnt2, Braf, Brd2, Brd3, Brox, Brwd1, Bst2, Btd, Bud13, Bysl, C1galt1, C1qb, C1qbp, C2cd2, C2cd2l, C2cd5, C3ar1, C5ar2,
C8g, C9, Ca14, Ca3, Ca5a, Ca8, Caap1, Cab39l, Cables2, Cacfd1, Cactin, Calb1, Camk2d, Camkk2, Camkv, Camp, Camsap1, Camsap3, Canx, Capn10, Capzb, Carhsp1, Casc3, Cask, Caskin2,
Casp3, Casp7, Casp8, Cast, Cat, Cav2, Cavin1, Cavin2, Cavin3, Cbfb, Cbr4, Cbs, Cbx3, Cbx8, Cc2d1a, Ccar2, Ccdc120, Ccdc134, Ccdc167, Ccdc186, Ccdc43, Ccdc51, Ccdc6, Ccdc66, Ccdc86,
Ccdc90b, Ccl20, Ccl22, Ccm2, Ccnl1, Ccnt2, Ccny, Ccpg1, Ccser2, Cd163, Cd1d1, Cd247, Cd300lg, Cd302, Cd38, Cd74, Cd82, Cd9, Cda, Cdc123, Cdc16, Cdc23, Cdc42, Cdc42bpb, Cdc42ep4,
Cdc50a, Cdc7, Cdh1, Cdh16, Cdh2, Cdh5, Cdhr5, Cdipt, Cdk1, Cdk11b, Cdk12, Cdk13, Cdk5rap2, Cdk6, Cdkn1b, Cdkn2aip, Cdkn2c, Cdo1, Cds2, Cebpb, Cebpz, Cel, Cela1, Cela2a, Cela3b,
Celf1, Cemip2, Cenpv, Cep120, Cep131, Cep170b, Cep350, Cep85, Cept1, Cert1, Ces1d, Ces1e, Ces1f, Ces1g, Ces2a, Ces2e, Ces3a, Ces3b, Cetn2, Cfap97, Cfdp1, Cfh, Cfi, Cflar, Cgn,
Cgnl1, Champ1, Chchd1, Chchd3, Chchd7, Chd4, Chdh, Cherp, Chil3, Chkb, Chm, Chmp2a, Chmp2b, Chordc1, Chp1, Chrac1, Chuk, Ciao1, Ciao2a, Cib1, Cic, Cideb, Cimap1b, Cisd1, Cisd3,
Cklf, Clcc1, Cldn1, Cldn12, Cldn14, Cldn2, Cldn3, Cldn7, Cldnd1, Clec16a, Clec2d, Clec4f, Clic4, Clint1, Clip1, Clk1, Clk4, Clmn, Clns1a, Clock, Clpp, Clptm1l, Clybl, Cmah, Cmas,
Cmklr1, Cmpk1, Cmtr1, Cnksr3, Cnn2, Cnn3, Cnnm3, Cnot10, Cnot12, Cnpy2, Coa5, Coasy, Cobll1, Cog1, Cog4, Col18a1, Commd7, Commd9, Comt, Cops7b, Copz2, Coq3, Coq4, Coq5, Coq6,
Coq9, Coro1a, Cox4i1, Cox5a, Cox5b-ps, Cox6a1, Cox6b1, Cox7a2, Cox7c, Coxfa4, Cpb2, Cpd, Cpeb2, Cpn1, Cpne6, Cpox, Cpped1, Cpq, Cps1, Cpsf1, Cpsf2, Cpsf3, Cpsf6, Cpsf7, Cpt1a,
Cpt2, Cptp, Cr1l, Cradd, Crat, Crebbp, Creld1, Creld2, Crk, Crls1, Crmp1, Crnkl1, Crot, Crp, Crtc2, Cry1, Cry2, Cryl1, Crym, Cryz, Cryzl2, Cs, Csad, Csnk1a1, Csnk1d,
Csrp2, Csrp3, Cstf3, Ctdp1, Cth, Ctif, Ctnna1, Ctnnb1, Ctnnd1, Ctps1, Ctr9, Ctrb1, Ctsc, Ctsh, Ctsl, Ctss, Cttn, Cubn, Cul4b, Cwc22, Cwf19l1, Cxadr, Cxcl1, Cyb5a, Cyb5b,
Cyb5r3, Cyba, Cybc1, Cycs, Cygb, Cyp1a2, Cyp20a1, Cyp26a1, Cyp27a1, Cyp2a12, Cyp2a4, Cyp2b10, Cyp2b9, Cyp2c29, Cyp2c37, Cyp2c39, Cyp2c40, Cyp2c50, Cyp2c54, Cyp2c70, Cyp2d10, Cyp2d26, Cyp2d9, Cyp2e1, Cyp2f2,
Cyp2j5, Cyp39a1, Cyp3a11, Cyp3a13, Cyp3a25, Cyp3a41a, Cyp3a41b, Cyp46a1, Cyp4a12a, Cyp4a14, Cyp4f14, Cyp4v3, Cyp51, Cyp7b1, Cyp8b1, D2hgdh, Daam1, Daglb, Dap, Dapk1, Dapk2, Dars2, Daxx, Dazap2, Dbi,
Dbnl, Dbp, Dbt, Dcaf11, Dcaf5, Dcaf8, Dcp1a, Dcp1b, Dcp2, Dcps, Dctn5, Dctpp1, Dda1, Ddah1, Ddb1, Ddc, Ddhd1, Ddi2, Ddrgk1, Ddx10, Ddx21, Ddx24, Ddx27, Ddx3x, Ddx3y,
Ddx41, Ddx42, Ddx49, Ddx54, Ddx55, Decr1, Decr2, Dek, Dennd10, Dennd1b, Dennd2b, Dennd4c, Dennd5b, Deptor, Dera, Derl1, Derl2, Des, Desi1, Dffa, Dgat1, Dgat2, Dglucy, Dhcr24, Dhdh,
Dhfr, Dhrs13, Dhrs3, Dhrs4, Dhrsx, Dhtkd1, Dhx32, Dhx9, Dido1, Dimt1, Dio1, Dip2b, Dipk1a, Dis3l, Dis3l2, Dkc1, Dlc1, Dld, Dlg1, Dlgap5, Dlst, Dmac1, Dmac2, Dmac2l, Dmd,
Dmgdh, Dmtn, Dmxl1, Dmxl2, Dnaja3, Dnajb11, Dnajb12, Dnajb6, Dnajb9, Dnajc1, Dnajc10, Dnajc16, Dnajc19, Dnajc2, Dnajc21, Dnajc22, Dnajc25, Dnajc5, Dnase1l3, Dnlz, Dnm1, Dnmt1, Dnph1, Dock11, Dock4,
Dock6, Dock7, Dohh, Dop1b, Dpagt1, Dpf2, Dph1, Dph2, Dph5, Dpm1, Dpm3, Dpp9, Dpyd, Dpys, Dpysl5, Dr1, Drg1, Dsc2, Dsg2, Dsp, Dst, Dtd1, Dtl, Dtnb, Dtx3l,
Dtymk, Dusp1, Dusp23, Dusp28, Dym, Dync1li1, Dynll1, Dynll2, E2f6, Ears2, Ebag9, Ebp, Ece1, Ech1, Echdc1, Echdc2, Echdc3, Echs1, Eci1, Eci2, Ecm1, Ecsit, Edc3, Edc4, Edem3,
Eef1b2, Eef1d, Eef2, Eef2k, Eefsec, Eepd1, Efhd2, Egfr, Ehbp1, Ehhadh, Ehmt2, Ei24, Eif2a, Eif2b1, Eif2b2, Eif2b5, Eif2d, Eif2s2, Eif2s3x, Eif2s3y, Eif3b, Eif3d, Eif3g, Eif3l, Eif4a2,
Eif4b, Eif4e, Eif4e2, Eif4ebp3, Eif4g1, Eif4g2, Eif4g3, Eif5, Eif5b, Elac2, Elmo3, Eloa, Elovl1, Elovl2, Elovl3, Elovl5, Eml3, Eml4, Endog, Eno2, Enoph1, Enpep, Enpp1, Enpp3, Ensa,
Entpd5, Eny2, Ep400, Epb41, Epb41l2, Epb41l3, Epb41l5, Epb42, Epdr1, Epg5, Epha2, Ephb4, Ephx1, Ephx2, Epn1, Eps15, Eps15l1, Eps8l2, Erbin, Ercc5, Ercc6l, Erh, Erhrt-ps, Ero1a, Ero1b,
Errfi1, Esd, Esrp2, Esrra, Esyt2, Etfa, Etfb, Etfdh, Ethe1, Etl4, Eva1a, Eva1b, Evi2, Evi2b, Evi5, Exoc1, Exoc7, Exosc1, Exosc2, Exosc3, Exosc5, Exosc6, Exosc8, Exosc9, Eya3,
F10, F11r, F12, F2, F5, F7, Faah, Faap20, Fabp1, Fabp2, Fabp7, Fads1, Fads2, Fahd1, Fahd2a, Fam107b, Fam120c, Fam149b, Fam234b, Fam3c, Fam76b, Fam98b, Farp1, Farp2, Fas,
Fau, Fbp1, Fbxl20, Fbxo21, Fbxo22, Fbxo3, Fbxo31, Fbxo38, Fbxo6, Fbxo9, Fbxw5, Fbxw8, Fcgrt, Fcho2, Fchsd2, Fdft1, Fdps, Fdx1, Fdx2, Fdxr, Fech, Fgd5, Fgf1, Fgfr2, Fggy,
Fgl1, Fh1, Fhip1b, Fhit, Fhod1, Fig4, Filip1l, Fip1l1, Fitm2, Fkbp15, Fkbp5, Flad1, Flcn, Flna, Flt3, Fmo1, Fmo3, Fmo4, Fmo5, Fn1, Fn3k, Fnbp1l, Fndc3a, Fndc3b, Fnip1,
Focad, Foxa1, Foxa2, Foxa3, Foxk1, Foxk2, Foxn3, Foxo1, Fra10ac1, Frmd4a, Frmd4b, Frmd6, Frrs1, Frs2, Ftcd, Ftl1, Ftsj3, Furin, Fxr1, Fxr2, Fxyd1, Fyb1, Fyb2, Fyco1, Fyttd1,
Fzr1, G3bp1, G3bp2, G6pc1, Gabarap, Gabarapl1, Gad1, Gak, Galk2, Galt, Gapvd1, Gas2, Gata2, Gatad2a, Gatad2b, Gatc, Gatd1, Gatd3a, Gatm, Gba1, Gcat, Gcc1, Gcdh, Gch1, Gchfr,
Gck, Gckr, Gclc, Gdf2, Gemin5, Get4, Gfer, Gfpt1, Ggact, Ggct, Ggcx, Ggt1, Ghitm, Gigyf1, Gimd1, Gipc1, Git1, Git2, Gjb1, Gk, Glb1, Gldc, Gle1, Glmp, Glo1,
Glod4, Glrx, Glrx5, Gls2, Gltpd2, Glud1, Glyat, Glycam1, Glyctk, Glyr1, Gm10053, Gm28635, Gm45799, Gm48551, Gm4952, Gmds, Gmfg, Gmppa, Gnao1, Gnb2, Gne, Gnl1, Gnmt, Gns, Golga1,
Golga3, Golga4, Golga5, Golga7, Golph3, Gorasp1, Gorasp2, Got1, Got2, Gp1ba, Gp1bb, Gpam, Gpat3, Gpatch2, Gpatch4, Gpd1, Gphn, Gpi1, Gpkow, Gpn1, Gpr180, Gprin3, Gps1, Gpt, Gpt2,
Gpx1, Gramd2b, Grb10, Grb14, Grb7, Gripap1, Grk5, Grpel1, Gsdmd, Gsk3b, Gsr, Gsta1, Gsta3, Gstk1, Gstm3, Gstm6, Gstm7, Gstp1, Gstz1, Gtf2b, Gtf2f1, Gtf2f2, Gtf2i, Gtf3c1, Gtf3c4,
Gtpbp1, Gtpbp4, Gtse1, Gucy1b1, Gucy2e, Gulo, Gusb, Gyg1, Gypa, Gypc, Gys2, H13, H1f3, H1f4, H1f5, H2-K1, H2-Q10, H4c1, H4c11, H4c12, H4c14, H4c17, H4c18, H4c2, H4c3,
H4c4, H4c6, H4c8, H4c9, H4f16, H6pd, Haao, Habp2, Hacd2, Hacd3, Hacl1, Hadh, Hadha, Hadhb, Hagh, Hal, Hamp, Hao1, Hao2, Hat1, Hax1, Hba-a2, Hbb-bs, Hc, Hdac2,
Hdac7, Hdgf, Hdgfl2, Hdhd2, Hdhd3, Hdlbp, Heatr3, Heatr5b, Hebp1, Hectd1, Helb, Helt, Helz, Helz2, Heph, Herc2, Herc4, Hexa, Hexd, Hexim1, Hgd, Hgf, Hibadh, Hibch, Hid1,
Higd1a, Hikeshi, Hint2, Hirip3, Hk3, Hltf, Hmga1, Hmga1b, Hmga2, Hmgcl, Hmgcs1, Hmgcs2, Hmgn1, Hmox1, Hnf1a, Hnf1b, Hnf4a, Hnrnpa1, Hnrnpa2b1, Hnrnpc, Hnrnpdl, Hnrnpu, Hnrnpul1, Hnrnpul2, Hoga1,
Hook1, Hoxb1, Hp, Hpcal4, Hpd, Hpgd, Hpn, Hpx, Hras, Hrg, Hsd17b10, Hsd17b11, Hsd17b13, Hsd17b2, Hsd17b4, Hsd17b6, Hsd17b7, Hsd17b8, Hsd3b1, Hsd3b2, Hsd3b3, Hsd3b5, Hsd3b7, Hsdl2, Hsp90aa1,
Hsp90ab1, Hspa12b, Hspa14, Hspa1a, Hspa1l, Hspa4, Hspa5, Hspa8, Hspa9, Hspb1, Hspb8, Hspd1, Hspe1, Htatip2, Htatsf1, Htt, Huwe1, Hykk, Hypk, Iah1, Iars2, Iba57, Ibtk, Icam1, Ice2,
Ide, Idh1, Idh2, Idh3a, Idh3g, Idnk, Ido2, Ifih1, Ifngr1, Ift20, Ift22, Ift38, Igf1, Igf2bp3, Igf2r, Igfbp1, Igfbp2, Igfbp3, Igfbp4, Igfbp6, Il18, Il1rap, Il1rapl2, Ilf2, Ilf3,
Incenp, Inf2, Inhbe, Inmt, Inpp5b, Inpp5f, Inppl1, Insig2, Ints1, Ints2, Ints4, Ints7, Ipo8, Iqgap2, Iqsec1, Irag1, Irf2bp1, Irf2bp2, Irf2bpl, Irf9, Irgm1, Irgq, Irs1, Irs4, Isoc1,
Isoc2a, Isoc2b, Itga2b, Itga3, Itgal, Itgb2, Itgb3, Itgb5, Itih2, Itm2b, Itpr1, Itpr2, Itpr3, Itprid2, Itsn1, Itsn2, Ivd, Iws1, Iyd, Jcad, Jmy, Jpt1, Jpt2, Junb, Kalrn,
Kank2, Kansl1, Kars1, Katnbl1, Kcnj15, Kctd12, Kctd20, Kdelr2, Kdg4, Kdm2a, Kdsr, Keap1, Keg1, Khdrbs1, Khk, Khsrp, Kif13a, Kif1b, Kif21a, Kif4, Kif5b, Klc4, Klf12, Klf15, Klhdc7a,
Klkb1, Kmo, Kmt2a, Kmt2b, Kmt2d, Kpna2, Kpna2rt, Kpna3, Kpna4, Kras, Kri1, Krr1, Krt13, Krt14, Krt18, Krt20, Krt31, Krt32, Krt33a, Krt35, Krt6a, Krt75, Krt8, Krt82, Krtcap2,
Kti12, Kyat1, Kyat3, Kynu, L2hgdh, L3hypdh, Lactb, Lactb2, Lama1, Lamtor1, Lamtor4, Lamtor5, Lancl1, Lap3, Larp1, Larp7, Lars2, Lats1, Lcat, Lcn2, Ldha, Ldhd, Ldlr, Ldlrap1, Leap2,
Lemd2, Lemd3, Leo1, Lgals3bp, Lgals8, Lig1, Lig3, Lima1, Lin7a, Lin7c, Lin9, Lipa, Lipe, Lipt2, Llgl2, Lmbrd2, Lmna, Lmnb1, Lonp2, Lpcat3, Lpin1, Lpin2, Lpin3, Lrat, Lrba,
Lrp2, Lrp5, Lrpprc, Lrrc3, Lrrc40, Lrrc47, Lrrfip1, Lrrfip2, Lsm1, Lsm14a, Lsp1, Lsr, Lss, Ltn1, LTO1, Luc7l2, Luc7l3, Lurap1l, Luzp1, Lyn, Lypla1, Lyplal1, Lyrm4, Lyst, Lyz2,
Lzic, M6pr, Macf1, Maco1, Macrod1, Mad2l1, Maff, Mafk, Maged1, Magi1, Magi3, Magt1, Mak16, Man1a, Man1a2, Man2a1, Man2b1, Maob, Map3k11, Map3k2, Map3k3, Map3k4, Map3k7, Map4, Map4k5,
Map7d1, Mapk1, Mapk14, Mapk9, Mapkapk2, Mapt, Marc2, Marcks, Mark2, Mark3, Masp1, Mast2, Mast3, Mat1a, Matr3, Mavs, Mb, Mb21d2, Mbl1, Mbl2, Mboat7, Mccc1, Mccc2, Mcee, Mcm2,
Mcm3, Mcm3ap, Mcm4, Mcm5, Mcoln1, Mcrip1, Mcrip2, Mcu, Mcur1, Mdc1, Mdh1, Mdh2, Me1, Mea1, Mecr, Med24, Med31, Mef2a, Melk, Mepce, Mesd, Met, Metap1, Mettl1, Mettl13,
Mettl16, Mettl9, Mfap1a, Mfap1b, Mff, Mgat1, Mgst1, Mia2, Mia3, Mid1ip1, Mier1, Mier3, Mif4gd, Miga2, Mims1, Mims2, Mindy1, Mindy3, Mink1, Mlh1, Mlx, Mlxipl, Mlycd, Mmaa, Mmab,
Mms19, Mmut, Mob1b, Mocos, Mocs1, Mocs2, Mocs3, Mogat1, Mon1a, Mospd2, Mov10, Mpc1, Mpc2, Mpdz, Mphosph10, Mphosph8, Mpp1, Mprip, Mpst, Mre11a, Mri1, Mrpl12, Mrpl14, Mrpl15, Mrpl16,
Mrpl17, Mrpl19, Mrpl2, Mrpl20, Mrpl24, Mrpl3, Mrpl30, Mrpl32, Mrpl34, Mrpl44, Mrpl45, Mrpl46, Mrpl47, Mrpl48, Mrpl49, Mrpl50, Mrpl57, Mrpl9, Mrps11, Mrps14, Mrps15, Mrps16, Mrps18b, Mrps23, Mrps24,
Mrps26, Mrps28, Mrps5, Mrrf, Mrto4, Msh6, Msl3, Msmo1, Msra, mt-Atp8, mt-Cytb, mt-Nd2, mt-Nd4, mt-Nd4l, Mt1, Mta1, Mta3, Mtarc1, Mtdh, Mtf1, Mtfp1, Mtfr1, Mtfr1l, Mtmr2, Mtmr3,
Mtmr4, Mtor, Mtres1, Mtrex, Mtss1, Mttp, Mtus1, Mug1, Mug2, Mul1, Mup12, Mup20, Mup3, Mvb12a, Mvd, Mvk, Mxra7, Mybbp1a, Mycbp2, Myct1, Myh10, Myh11, Myh14, Myh9, Mylk,
Mylpf, Myo18a, Myo1b, Myo1d, Myo9b, Myoz2, Mzt2, Naa15, Naa20, Naa30, Naa35, Naa38, Naa80, Naaa, Nab1, Naca, Nadk, Nadk2, Nadsyn1, Naf1, Naga, Nags, Nap1l4, Napg, Nars2,
Nat10, Nat2, Nat8f1, Nat8f2, Nat9, Naxd, Naxe, Nbeal2, Ncald, Ncbp1, Ncbp2, Nck1, Nckap1l, Ncoa2, Ncoa5, Ncoa6, Ncor1, Ncor2, Ndel1, Ndrg1, Ndrg2, Ndrg3, Ndst1, Ndufa1, Ndufa10,
Ndufa2, Ndufa3, Ndufa5, Ndufa7, Ndufa8, Ndufa9, Ndufab1, Ndufb2, Ndufb3, Ndufb6, Ndufs1, Ndufs2, Ndufs6, Ndufv1, Ndufv2, Necap1, Nectin1, Nectin2, Nectin3, Nedd4, Nedd4l, Nedd8, Neil1, Nek3, Nek7,
Nek9, Nelfb, Nelfe, Nemf, Neo1, Nes, Nfatc2ip, Nfia, Nfib, Nfic, Nfil3, Nfix, Nfkb1, Nfkb2, Nfya, Ngb, Ngef, Nherf1, Nherf2, Nhlrc3, Nhp2, Nhsl1, Nhsl3, Niban1, Nifk,
Ninj1, Nipbl, Nipsnap1, Nipsnap3b, Nisch, Nit2, Nlk, Nmd3, Nme6, Nmral1, Nmrk1, Nmt1, Nmt2, Nnt, Noazfp, Noc2l, Nol7, Nol8, Nomo1, Nop14, Nop53, Nop56, Nop58, Nos1ap, Nos3,
Nosip, Nostrin, Notch2, Npc1, Npepl1, Npm1, Npr1, Npy, Npy1r, Nqo1, Nr0b2, Nr1h2, Nr1h4, Nr1i2, Nr1i3, Nr2c2ap, Nr2f6, Nr3c2, Nr4a1, Nrbp1, Nrdc, Nsd3, Nsfl1c, Nsrp1, Nsun2,
Nt5c2, Nt5c3b, Nt5e, Ntmt1, Ntpcr, Nuak2, Nubp1, Nubp2, Nubpl, Nucb1, Nucks1, Nucleolin, Nudt1, Nudt12, Nudt16l1, Nudt19, Nudt3, Nudt4, Nudt7, Nudt8, Nufip2, Numa1, Numb, Nup133, Nup160,
Nup188, Nup210, Nup214, Nup88, Nup93, Nup98, Nvl, Nxf1, Oard1, Oat, Ociad1, Ociad2, Odr4, Oga, Ogdh, Oit3, Onecut1, Opa3, Optn, Os9, Osbp, Osbpl11, Osbpl1a, Osbpl2, Osbpl8,
Osbpl9, Osgepl1, Ostc, Ostf1, Ostm1, Otc, Otub1, Otud4, Otud6b, Otud7b, Ovca2, Oxld1, Oxnad1, Oxsm, Oxsr1, P4hb, Pabir1, Pabir2, Pacsin3, Pafah2, Pah, Paip1, Paip2, Pak2, Pak4,
Palld, Palm, Palmd, Pank1, Papolg, Papss1, Papss2, Paqr9, Pard3, Pard3b, Parg, Parn, Parp1, Parp12, Parp14, Parp9, Pars2, Patj, Patl1, Pbld1, Pbld2, Pbrm1, Pcbd1, Pcbd2, Pcca,
Pccb, Pcdh15, Pcif1, Pck1, Pcm1, Pcmtd1, Pcna, Pcnt, Pctp, Pcx, Pcyt1a, Pdap1, Pdcd4, Pdcd5, Pdcl, Pdcl3, Pde12, Pde1b, Pde3b, Pdha1, Pdhb, Pdia2, Pdia3, Pdk1, Pdlim4,
Pdlim5, Pdpk1, Pds5b, Pdxdc1, Pdxp, Pdzd8, Pdzk1, Pecr, Pef1, Pelo, Pelp1, Pemt, Pepd, Per2, Pex1, Pex11a, Pex11g, Pex12, Pex13, Pex14, Pex16, Pex19, Pex26, Pex3, Pex6,
Pex7, Pfdn6, Pfkfb1, Pfkl, Pfn2, Pgam1, Pgam5, Pgap1, Pgghg, Pgk1, Pglyrp2, Pgm1, Pgm3, Pgm5, Pgpep1, Pgrmc1, Pgrmc2, Phactr4, Phax, Phb1, Phb2, Phc3, Phf12, Phf14, Phf8,
Phip, Phka2, Phkb, Phlda1, Phldb1, Phldb2, Phyh, Phyhd1, Pi4k2a, Pi4ka, Pi4kb, Pias1, Picalm, Pid1, Pigk, Pigr, Pik3ap1, Pik3c2g, Pik3cb, Pik3r1, Pikfyve, Pin1, Pin4, Pip4p2, Pipox,
Pir, Pithd1, Pitrm1, Pja1, Pklr, Pkn1, Pkn2, Pkp1, Pkp3, Pla2g12a, Pla2g12b, Pla2g15, Pla2g4a, Pla2g6, Plaat3, Plac8, Plbd1, Plbd2, Plcb1, Plcl2, Plec, Plekha2, Plekha4, Plekha7, Plekhg3,
Plekhg5, Plekhm2, Plekho2, Plg, Plin2, Plin5, Plod1, Plp1, Plpbp, Plpp1, Plpp6, Pls1, Plvap, Plxnb1, Plxnc1, Pm20d1, Pml, Pmpca, Pnisr, Pnlip, Pnliprp1, Pnn, Pnpla7, Pnpla8, Pnpo,
Pnpt1, Pofut1, Pola2, Pold1, Poldip3, Pole4, Polr2a, Polr2d, Polr2g, Polr3e, Pom121, Pomp, Pon1, Pon2, Pop5, Ppa2, Ppan, Ppard, Pparg, Ppcs, Ppfibp1, Ppfibp2, Pphln1, Ppib, Ppie,
Ppif, Ppih, Ppihl, Ppil1, Ppil3, Ppl, Ppm1a, Ppm1k, Ppox, Ppp1ca, Ppp1r11, Ppp1r12a, Ppp1r12b, Ppp1r15b, Ppp1r2, Ppp1r35, Ppp2r1b, Ppp3ca, Ppp4c, Ppp4r1, Ppp4r2, Ppp4r3a, Ppp6c, Ppp6r1, Ppp6r3,
Ppt2, Pram1, Prcp, Prdx1, Prdx3, Prdx5, Prdx6, Prkaa1, Prkaa2, Prkag2, Prkar1a, Prkar2a, Prkar2b, Prkci, Prkcsh, Prkd2, Prkd3, Prkn, Prkrip1, Prmt3, Proc, Prodh, Prodh2, Prox1, Prpf38a,
Prpf38b, Prpf4b, Prpsap1, Prpsap2, Prr12, Prrc2a, Prrc2b, Prrc2c, Prrg2, Prrt2, Prss2, Prxl2b, Psap, Psd3, Psen1, Psen2, Psip1, Psma3, Psmb4, Psmb9, Psmc4, Psmd1, Psmd13, Psmd2, Psmd4,
Psmd7, Psmd9, Psme3ip1, Psmg3, Psmg4, Ptbp3, Ptdss1, Pten, Pter, Ptges3, Ptgfrn, Ptgr1, Ptgr3, Ptgs1, Ptk2, Ptp4a2, Ptpmt1, Ptpn1, Ptpn12, Ptpn21, Ptpn23, Ptpn6, Ptpn9, Ptprd, Ptprf,
Pum1, Pura, Purb, Pwp1, Pwp2, Pxmp2, Pxmp4, Pycard, Pygl, Pym1, Pyroxd2, Pzp2, Qars1, Qdpr, Qprt, Rab17, Rab24, Rab32, Rab3ip, Rab43, Rab4a, Rab5if, Rabac1, Rabep1, Rabep2,
Rabgap1l, Rabggtb, Rabif, Rabl6, Rad21, Rad23a, Rad51ap1, Rad54l2, Raf1, Rai14, Ralbp1, Ralgapa1, Ralgapa2, Ralgps2, Raly, Ranbp1, Ranbp10, Ranbp2, Ranbp3, Rap2a, Rapgef2, Rapgef4, Rarres2, Rars2, Rasgrp2,
Rasip1, Raver1, Rb1cc1, Rbbp6, Rbbp7, Rbks, Rbl1, Rbl2, Rbm10, Rbm14, Rbm17, Rbm19, Rbm25, Rbm26, Rbm39, Rbm47, Rbm5, Rbmx2, Rbp1, Rbpms, Rbpms2, Rbsn, Rc3h1, Rcc2, Rcn1,
Rcor1, Rcsd1, Rdh11, Rdh7, Rdx, Reep3, Reep6, Reg2, Rela, Relch, Reps1, Reps2, Rer1, Rere, Resf1, Retreg2, Retreg3, Retsat, Rexo2, Rfc1, Rfesd, Rffl, Rgl3, Rgn, Rgs10,
Rhbdd1, Rhbdf1, Rhbg, Rhod, Rhpn2, Ric8a, Rida, Rilp, Rin3, Rint1, Riok3, Ripor1, Rmdn1, Rmdn2, Rmdn3, Rmnd1, Rnase4, Rnaseh2a, Rnaseh2c, Rnf11, Rnf114, Rnf139, Rnf17, Rnf181, Rnf34,
Rnf4, Rnf40, Rnf5, Rnf6, Rnf7, Rnmt, Rpa1, Rpa2, Rpap3, Rpl10, Rpl10-ps3, Rpl10a, Rpl22l1, Rpl23a, Rpl26, Rpl27, Rpl28, Rpl31, Rpl32, Rpl34, Rpl37, Rpl41, Rpl7a, Rplp0, Rplp2,
Rpp25l, Rprd1b, Rprd2, Rps10, Rps13, Rps15a, Rps16, Rps2, Rps20, Rps25, Rps27, Rps27l, Rps27rt, Rps3, Rps3a1, Rps5, Rps6ka1, Rps6ka4, Rps6kb2, Rps6kc1, Rpsa, Rrbp1, Rreb1, Rrm2, Rrp1,
Rrp12, Rrp15, Rrp8, Rrp9, Rtn4, Rtp3, Ruvbl2, Rxra, Rxrb, S100a13, S100a4, S100a8, S100a9, S1pr1, Sack1h, Sacm1l, Safb2, Sall1, Samhd1, Samsn1, Sap30l, Sardh, Sars2, Sash1, Sat2,
Saysd1, Sbf1, Sbno1, Scaf1, Scamp1, Scap, Scarb1, Scarb2, Scd1, Scfd2, Scly, Scn5a, Sco1, Sco2, Scp2, Scrib, Scyl3, Sdad1, Sdc1, Sdc4, Sdcbp, Sde2, Sdf2, Sdf2l1, Sdf4,
Sdha, Sdhaf1, Sdhb, Sdr42e1, Sds, Sec11c, Sec14l2, Sec14l4, Sec16b, Sec22b, Sec24a, Sec31a, Sec61a1, Sec62, Secisbp2l, Selenbp1, Selenbp2, Selenoh, Selenos, Sema4a, Sema4g, Senp3, Sept2-2, Septin2, Septin4,
Septin5, Septin8, Septin9, Serbp1, Serhl, Serinc1, Serinc3, Serpina10, Serpina1d, Serpina1e, Serpina3k, Serpina3m, Serpinb5, Serpind1, Serping1, Setd1b, Setd3, Setd5, Setd6, Sf1, Sf3b1, Sf3b5, Sfn, Sfpq, Sfr1,
Sfswap, Sft2d1, Sft2d1rt, Sft2d3, Sfxn2, Sfxn5, Sgpl1, Sgpp1, Sgsm3, Sgta, Sh2b1, Sh2b2, Sh3bgrl, Sh3bgrl2, Sh3bgrl3, Sh3bp2, Sh3bp5, Sh3d19, Sh3kbp1, Sh3pxd2a, Shank3, Shb, Shcbp1, Shmt1, Shpk,
Shroom1, Shroom2, Shroom3, Shtn1, Sidt2, Sigirr, Siglec1, Sik3, Sike1, Sin3a, Sipa1l1, Sirt2, Sirt3, Sirt5, Skap2, Slain2, Slc10a1, Slc12a4, Slc12a7, Slc16a1, Slc16a10, Slc1a2, Slc1a3, Slc1a4, Slc22a7,
Slc23a1, Slc25a10, Slc25a11, Slc25a13, Slc25a15, Slc25a16, Slc25a17, Slc25a20, Slc25a21, Slc25a25, Slc25a3, Slc25a30, Slc25a4, Slc25a45, Slc25a46, Slc25a5, Slc26a1, Slc27a2, Slc27a5, Slc29a1, Slc2a2, Slc2a4, Slc30a1, Slc30a10, Slc30a7,
Slc33a1, Slc35a5, Slc35f6, Slc38a3, Slc38a4, Slc39a11, Slc39a14, Slc39a4, Slc3a1, Slc40a1, Slc43a1, Slc45a3, Slc4a1, Slc4a4, Slc4a7, Slc66a2, Slc67a1, Slc6a13, Slc7a1, Slc7a2, Slc7a6os, Slc7a7, Slc9a1, Slco1a1, Slco1a4,
Slco1b2, Slco2b1, Slk, Sltm, Smagp, Smap2, Smarca2, Smarca4, Smarca5, Smarcad1, Smarcc2, Smarcd2, Smc2, Smcr8, Smg1, Smg6, Smim13, Smn1, Smox, Smpd2, Smtnl2, Smug1, Smyd5, Snap23, Snap29,
Snap47, Snapin, Snd1, Snf8, Snip1, Snrnp200, Snrnp70, Snrpa1, Snrpe, Snta1, Sntb1, Sntb2, Snx1, Snx12, Snx2, Snx24, Snx29, Snx9, Soat1, Soat2, Sod1, Sod2, Son, Sorbs2, Sorbs3,
Sord, Sort1, Sos1, Sox6, Sp1, Sp100, Spag9, Spart, Spast, Spats2, Spcs3, Specc1, Specc1l, Spen, Spg11, Spg7, Spint2, Spp1, Spp2, Spryd4, Spta1, Sptan1, Sptb, Sptbn1, Sptlc1,
Sptlc2, Sqor, Sqstm1, Sra1, Srebf1, Srek1ip1, Srf, Srl, Srp14, Srp54a, Srp54b, Srpk1, Srpra, Srprb, Srr, Srrm1, Srrm2, Srsf10, Srsf5, Srsf6, Ssbp1, Ssbp3, Ssh3, Ssr1, Ssr3,
Ssrp1, St3gal4, St6gal1, Stab2, Stag2, Stam2, Stard10, Stard13, Stard4, Stard5, Stat2, Stat6, Stbd1, Steap3, Steap4, Stim1, Stim2, Stk11, Stk16, Stk24, Stk3, Stmn1, Stoml2, Stra6l, Stradb,
Strn, Strn4, Stt3b, Stx17, Stx18, Stx4a, Stx7, Stx8, Stxbp1, Stxbp5, Sucla2, Suclg1, Suclg2, Suds3, Sugct, Sugp1, Sugp2, Sult1a1, Sult1d1, Sult2a1, Sumf2, Sumo2, Sumo3, Sun2, Suox,
Supt16, Supt20, Supt5, Supt7l, Suv39h1, Suz12, Svil, Syap1, Sycp3, Syde1, Sympk, Syn2, Syne1, Synj2, Synpo, Synrg, Syt1, Sytl4, Syvn1, Tab2, Tacc2, Taco1, Taf12, Taf7, Taf9,
Taf9b, Tagln2, Tango2, Tango6, Taok3, Tap1, Tap2, Tapbp, Tasor, Tat, Tatdn1, Tbc1d10a, Tbc1d22a, Tbc1d2b, Tbc1d5, Tbc1d8b, Tbcc, Tbcel, Tbrg1, Tbx3, Tcea1, Tcea3, Tcerg1, Tcf20, Tcof1,
Tdo2, Tdrd7, Tecr, Tent4b, Tep1, Terf2, Terf2ip, Tesk2, Tex2, Tfam, Tfeb, Tfip11, Tfr2, Tgm1, Tgoln1, Tgs1, Tgtp1, Tgtp2, Thbs1, Them4, Thnsl1, Thoc1, Thoc2, Thoc5, Thpo,
Thrap3, Thtpa, Thumpd1, Tifa, Timcc, Timm10b, Timm13, Timm17a, Timm21, Timm44, Timm8a1, Timmdc1, Tjp1, Tjp2, Tjp3, Tk1, Tle3, Tln1, Tlnrd1, Tm4sf4, Tm7sf2, Tm9sf2, Tm9sf3, Tm9sf4, Tmbim6,
Tmc8, Tmcc1, Tmcc2, Tmcc3, Tmed1, Tmed3, Tmem102, Tmem115, Tmem126a, Tmem126b, Tmem134, Tmem147, Tmem167, Tmem176b, Tmem184b, Tmem19, Tmem214, Tmem230, Tmem254, Tmem256, Tmem35b, Tmem38b, Tmem40, Tmem41b, Tmem51,
Tmem63b, Tmem82, Tmem97, Tmem9b, Tmf1, Tmlhe, Tmpo, Tmprss6, Tmt1b, Tmub2, Tmx1, Tmx4, Tnc, Tnfaip8l1, Tnfrsf1b, Tnrc6c, Tns2, Tns3, Toe1, Tom1, Tomm34, Tomm70a, Top2a, Top2b, Top3b,
Topors, Tor1a, Tor1aip1, Tox4, Tpd52l2, Tpi1, Tpk1, Tpm1, Tpr, Tpx2, Tra2a, Tradd, Tram1, Trap1, Trappc10, Trappc12, Trappc5, Trappc6b, Treml1, Trim24, Trim25, Trim28, Trim3, Trim35, Triobp,
Trip4, Trmt1, Trmt10c, Trmt1l, Trmu, Trp53bp2, Tsc2, Tsen15, Tsfm, Tsnax, Tspan4, Tspan9, Tspyl1, Tsr1, Tsr2, Tst, Tstd3, Ttc36, Ttc39b, Ttc39c, Ttc7, Ttc7b, Ttf1, Tti1, Ttn,
Ttpa, Ttr, Tuba1b, Tubb1, Tufm, Tusc2, Tut1, Tvp23b, Txlng, Txn1, Txn2, Txndc11, Txndc5, Txnrd2, Txnrd3, Tysnd1, Uap1, Uap1l1, Uba1, Uba3, Ubac1, Ubap2, Ubap2l, Ube2e1, Ube2e3,
Ube2g2, Ube2h, Ube2i, Ube2j1, Ube2l6, Ube2o, Ube2v2, Ube2z, Ube3a, Ube3b, Ube4b, Ubl7, Ublcp1, Ubr4, Ubxn1, Ubxn4, Ubxn7, Uchl1, Ucp1, Ufd1, Ufl1, Ugcg, Ugdh, Ugt1a1, Ugt1a2,
Ugt1a6a, Ugt1a7c, Ugt1a9, Ugt2a3, Ugt2b5, Ugt3a2, Uimc1, Unc119, Unc13d, Uox, Upb1, Upf1, Uqcc1, Uqcc2, Uqcc3, Uqcc5, Uqcrb, Uqcrc1, Uqcrc2, Uqcrh, Uqcrq, Urad, Urah, Uri1, Uroc1,
Usb1, Use1, Uso1, Usp10, Usp14, Usp15, Usp16, Usp2, Usp20, Usp24, Usp33, Usp34, Usp38, Usp40, Usp47, Usp48, Usp6nl, Usp9x, Utp15, Utp18, Uvrag, Uxt, Vamp2, Vamp4, Vamp5,
Vamp7, Vamp8, Vars2, Vasp, Vav2, Vcam1, Vcan, Vcl, Vdac1, Vdac2, Vdac3, Vhl, Vim, Vipas39, Vipr1, Virma, Vkorc1, Vnn3, Vps11, Vps13b, Vps13c, Vps16, Vps26c, Vps37a, Vps37b,
Vps37c, Vrk3, Vsnl1, Vti1b, Vtn, Wac, Wapl, Was, Wasf3, Washc2, Wasl, Wbp1, Wbp11, Wbp2, Wdr26, Wdr44, Wdr48, Wdr5, Wdr7, Wdr70, Wdr75, Wdr82, Wdr91, Wdtc1, Wfdc1,
Whamm, Wipi2, Wiz, Wnk1, Wrnip1, Wwc1, Wwc2, Wwtr1, Xpc, Xpnpep3, Xpo6, Xrcc1, Xrcc5, Xrcc6, Xrn2, Xylb, Yap1, Yars1, Yars2, Ybx1, Yif1b, Yipf4, Yju2, Ythdc2, Ywhab,
Yy1, Zbp1, Zbtb1, Zbtb18, Zbtb20, Zbtb44, Zc3h14, Zc3h18, Zc3h4, Zc3hav1, Zc3hc1, Zdhhc4, Zdhhc5, Zdhhc6, Zfand1, Zfand2b, Zfand6, Zfp106, Zfp148, Zfp553, Zfp592, Zfp593, Zfp609, Zfp652, Zfp654,
Zfp687, Zfp800, Zfp830, Zfp91, Zfpl1, Zfpm1, Zfr, Zfyve16, Zfyve19, Zg16, Zhx1, Zhx3, Zmpste24, Zmym2, Znhit2, Znhit3, Znhit6, Znrf2, Zpr1, Zranb2, Zrsr2-ps1, Zswim8, Zw10, Zzef1

Further genes annotated to more specific terms (1):
- Hif1a (hypoxia inducible factor 1, alpha subunit)

Identifier: BTO:0000759
Parent terms: is a digestive gland; is a viscus
Child terms with annotated genes: hepatocyte (1)
